Organism: Danio rerio
Source: Gene Ontology annotations
Aspect: molecular function
Evidence codes: IEA electronic annotation; ISS sequence or structural similarity

Genes annotated directly (2):
- mecr (mitochondrial trans-2-enoyl-CoA reductase): enables, IEA; ISS
- fasn (fatty acid synthase): enables, IEA

GO term: enoyl-[acyl-carrier-protein] reductase (NADPH) activity
Catalysis of the reaction: a 2,3-saturated acyl-[ACP] + NADP+ = a (2E)-enoyl-[ACP] + H+ + NADPH.
Identifier: GO:0141148
Parent terms: is a enoyl-[acyl-carrier-protein] reductase [NAD(P)H] activity
